Organism: Homo sapiens
Source: DSigDB
Evidence: PubChem bioassay activity

Targets (7):
- TDP1 (tyrosyl-DNA phosphodiesterase 1): Potency 2.3109 uM; Potency 2.5929 uM
- MAPT (microtubule associated protein tau): Potency 1.4125 uM
- TNNC1 (troponin C1, slow skeletal and cardiac type)
- TNNI3 (troponin I3, cardiac type)
- HSP90AA1 (heat shock protein 90 alpha family class A member 1): AC50_uM 0.195 uM
- TNNT2 (troponin T2, cardiac type)
- CFTR (CF transmembrane conductance regulator)

Compound: 84625-61-6
